protein tyrosine kinase inhibitor activity
Gallus gallus, Gene Ontology annotations

Stops, prevents or reduces the activity of a protein tyrosine kinase.

Identifier: GO:0030292
Parent terms: is a protein kinase inhibitor activity
Child terms with annotated genes: transmembrane receptor protein tyrosine kinase inhibitor activity (1); receptor signaling protein tyrosine kinase inhibitor activity (2)
Aspect: molecular function
Evidence codes: IBA biological aspect of ancestor; IEA electronic annotation

Genes annotated directly (1):
- IBTK (inhibitor of Bruton tyrosine kinase): enables, IBA; IEA

Genes annotated directly: enables, IEA (5):
- CAV1 (caveolin 1)
- CEP43 (centrosomal protein 43)
- DUSP22 (dual specificity phosphatase 22)
- PTPRC (protein tyrosine phosphatase, receptor type C)
- RACK1 (receptor for activated C kinase 1)

Further genes annotated to more specific terms (3):
- DUSP3 (dual specificity phosphatase 3)
- HYAL2 (hyaluronidase 2)
- PTPRB (protein tyrosine phosphatase, receptor type B)
